POGLUT1
Homo sapiens, miEAA, NPInter mature

microRNAs (15):
hsa-miR-103a-2-5p, hsa-miR-128-3p, hsa-miR-130a-3p, hsa-miR-212-5p, hsa-miR-216a-3p, hsa-miR-23a-3p, hsa-miR-23b-3p, hsa-miR-23c, hsa-miR-27a-3p, hsa-miR-27b-3p, hsa-miR-299-3p, hsa-miR-326, hsa-miR-330-3p, hsa-miR-3681-3p, hsa-miR-7-2-3p
